NEUROD6 (neuronal differentiation 6)
Homo sapiens, ChEA3 tissue library, breast

Content: genes co-expressed with the factor in samples of this tissue

Co-expressed genes (300):
TRBV2, IL6RP1, CTD-2017D15.1, PRAMEF29P, BX682235.1, LELP1, XXYAC-YR12DB5.1, RP11-46I8.1, HTR3D, AC005008.3, RP11-8L8.1, MUPP, HMGN2P19, COL11A2P1, RP11-451O18.1, CTC-412M14.6, OR5G1P, RP11-671E7.1, RP13-228J13.10, OR9G3P, MED15P3, SERPINA7P1, SEC14L2, RNPS1P1, PAXBP1P1,
TAAR4P, PRPF19P1, ALOX12P1, PRADC1P1, RP11-972P1.8, IGLC4, FRMD8P1, OSTCP2, TREML5P, WHRN, NXF5, RP11-555H23.1, ZNF749, MTCO3P46, TULP3P1, RP11-101B14.1, BCRP9, ADGRF5P2, IFNA13, IGHV1OR21-1, RP11-379P1.4, BFSP2, RP11-221H10.2, NDUFB4P4, RP11-406A20.5,
CXCR3, POLR2KP2, ZNF335, IGLV3-31, RP11-641A6.5, MTND4LP21, DUTP4, KB-288A10.19, RP11-561B11.1, PCDHB19P, RP1-229K20.8, ATP5PDP4, RP11-109E12.4, OR5M1, FNBP1P1, AC244489.1, FAM186A, WNT10A, CTD-2564P9.3, GPR33, RP1-229K20.9, KRTAP4-7, RPS26P21, RP11-330M2.3, MTAPP1,
NPIPA8, CIAO2AP1, BPY2, BPY2B, BPY2C, OR4S1, METTL17, AC073464.6, ZNF561, DDTP1, CYCSP32, RP11-393N4.2, NOX3, GRXCR1, KRT18P13, IQCF6, LRWD1, RP11-382N13.6, TRAV8-6, CFL1P6, RP11-134K13.2, BACH2, MTND5P41, RPL12P44, USP17L1,
ABRA, GZMOP, TNPO1P1, NSFL1C, RPS20P22, EEF1A1P19, RNF113A, CBY2, SUMO2P7, RP11-456A14.1, RP11-627D16.2, ASZ1, OR7E149P, CYTH2, CLDN18, CHRNB3, MUCL3, ZNF971P, RP11-727F15.14, GHRL, ST13P18, RP11-748H22.2, TMEM81, RP11-23F23.3, RP11-420K14.3,
RP11-778D9.4, TRBV3-1, OR2I1, ARB2BP, GAPDHP41, SNX11, RTP5, KCTD2, PIWIL2, RP11-373E16.1, RP1-305G21.1, STAT5B, HORMAD2, KIF21B, ZNF92P1Y, UCMA, PRAMEF9, ZNF416, CST12P, DUXAP11, ACTG1P17, OR51A10P, ATP6V1F, REEP1, PPY2P,
THEMIS3P, AC108039.3, IFITM4P, RPS3P6, RBBP8P1, SUGP1, SELPLG, RP13-685P2.8, RP11-338C15.2, RP11-232L2.1, TRIM53CP, RP11-19G24.2, TNRC18P3, UBE2L4, RP11-85G20.1, BOD1P1, LAIR2, IFNL1, NPM1P33, AC079250.1, GRM7, THUMPD3P1, ZNF831, RP11-113D19.9, RPL23AP60,
CNIH3, RPEP3, RPL8P2, SPRYD7, ZNF418, RPS26P13, SEC31B, ZNF736P1Y, PLPP6, OR10Z1, WASF4P, RP11-68D16.2, ZSCAN26, AC002486.2, MUC22, OR12D2, LENEP, OR10V3P, FAM209B, RP11-75L1.2, RGPD4, TAPBPL, GPR155, PRDX2P4, OR5G4P,
NDUFA5P7, CPNE4, OR5D2P, TXK, RP11-484D4.3, TAS2R40, INPP5K, XXBAC-BPG181M17.5, RP11-228O6.2, SEMG2, IGLVV-58, AC020550.7, RP11-325E14.2, PPIAP33, RP11-326C3.4, RPS12P28, LYPLA1P3, CEP57L1P1, MTCO1P30, RPL5P22, NIFKP6, CYTH1, FCRL6, RP11-599B13.6, RBM14-RBM4,
RPS15AP18, RPL15P21, OR5G5P, AC000077.2, RPL21P123, RP11-157K17.5, AC068522.4, NOP56P3, BIRC8, AC112198.1, RPL23AP15, RPS16P8, IRF4, PIGUP1, PDILT, RP11-195C7.2, RPL5P32, RP11-259F16.3, STXBP2, KRT18P59, RP11-104C4.6, GUSBP2, ZNF141, RP11-405A12.1, RP11-12J10.3,
KRTAP5-6, SCHIP1, GPR150, NPM1P45, HSFY2, OR5BN2P, AC006538.4, PCDHB11, TRAV36DV7, MTCO3P1, PRAMEF13, SEPTIN12, AC087499.5, AC002543.2, RP11-65J3.6, GRIK5, RPL23AP61, HSPA13, TSHR, WI2-89927D4.1, AC141586.5, RPL12P13, CCDC141, NPM1P18, RPS4XP20,
RP11-779O18.2, C4orf50, RGN, JMJD6, UBA52P6, STPG2, PRKCH, CTD-2063L20.1, OPCML, RNPS1, VAMP1, GMFG, NPM1P48, CXCR6, LCK, REXO1L6P, VPS54, NPM1P31, IGHVII-44-3, KRTAP9-6, AC134915.1, RP11-203M5.6, ZNF224, CYP4F32P, ENTPD1
